Organism: Homo sapiens
Source: Gene Ontology annotations
Aspect: biological process
Further genes annotated only to more specific terms: 370
Evidence codes: IBA biological aspect of ancestor; IDA direct assay; IEA electronic annotation; IMP mutant phenotype; ISS sequence or structural similarity; TAS traceable author statement

Genes annotated directly (15):
- BANF1 (barrier to autointegration nuclear assembly factor 1): involved in, IBA
- BANF2 (BANF family member 2): involved in, IBA
- CDCA8 (cell division cycle associated 8): involved in, IMP PMID:15260989
- CENPT (centromere protein T): involved in, IMP PMID:21695110
- CENPW (centromere protein W): involved in, IMP PMID:21695110
- CIP2A (cellular inhibitor of PP2A): involved in, IDA PMID:35121901; IDA PMID:35842428; IDA PMID:37165191; IDA PMID:37316668
- GEM (GTP binding protein overexpressed in skeletal muscle): involved in, IMP PMID:22964304
- HAT1 (histone acetyltransferase 1): involved in, TAS PMID:9427644
- KAT6A (lysine acetyltransferase 6A): involved in, TAS PMID:8782817
- LIG4 (DNA ligase 4): involved in, ISS
- MYC (MYC proto-oncogene, bHLH transcription factor): involved in, IDA PMID:10962037
- PRM1 (protamine 1): involved in, TAS PMID:2081589
- PRM2 (protamine 2): involved in, TAS PMID:2081589; IEA
- RB1 (RB transcriptional corepressor 1): involved in, IMP PMID:20551165
- TOPBP1 (DNA topoisomerase II binding protein 1): involved in, IDA PMID:35121901; IDA PMID:35842428; IDA PMID:37165191; IDA PMID:37316668

Genes annotated directly: involved in, IEA (18):
GTF2B, HASPIN, INO80, NPPC, NPR2, PTTG1, PTTG2, PTTG3P, RAD50, SMC1A, SMC1B, SMC2, SMC3, SMC4, SMC5, SMCHD1, WAPL, YY1

GO term: chromosome organization
A process that is carried out at the cellular level that results in the assembly, arrangement of constituent parts, or disassembly of chromosomes, structures composed of a very long molecule of DNA and associated proteins that carries hereditary information. This term covers covalent modifications at the molecular level as well as spatial relationships among the major components of a chromosome.
Identifier: GO:0051276
Synonyms: chromosome organisation; DNA condensation
Parent terms: is a organelle organization
Child terms with annotated genes: nucleotide-excision repair, DNA damage recognition (1); sister chromatid segregation (147); transcription-dependent tethering of RNA polymerase II gene DNA at nuclear periphery (8); sister chromatid cohesion (50); chromosome condensation (36); telomere organization (104); maintenance of DNA repeat elements (4); kinetochore organization (30); chromosome organization involved in meiotic cell cycle (50); synaptonemal complex organization (20); DNA conformation change (18); broken chromosome clustering (2)
